Organism: Homo sapiens
Source: Enrichr library Reactome 2022
Set type: genes taking part in a curated pathway
Resource: https://reactome.org/download-data

Genes (12):
ALB AMBP APOA1 APOL1 C1D CD163 DLC1 HBA1 HPR HPX IGLL5 JCHAIN

Gene list: Scavenging Of Heme From Plasma R-HSA-2168880
